Organism: Mus musculus
Source: miEAA, miRWalk GO mature

microRNAs (2):
- mmu-miR-146a-5p
- mmu-miR-149-5p

microRNA set: GO0034142 toll like receptor 4 signaling pathway
